GO term: acetyl-CoA hydrolase activity
Species: Mus musculus
Database: Gene Ontology annotations
Description: Catalysis of the reaction: acetyl-CoA + H2O = acetate + CoA + H+.
Identifier: GO:0003986
Parent terms: is a acyl-CoA hydrolase activity
Aspect: molecular function
Evidence codes: EXP inferred from experiment; IBA biological aspect of ancestor; IDA direct assay; IEA electronic annotation; ISO sequence orthology; ISS sequence or structural similarity

Genes annotated directly (5):
- Acot12 (acyl-CoA thioesterase 12): enables, IDA PMID:12545200; IEA; ISS; IBA; 1 more
- Acaa2 (acetyl-CoA acyltransferase 2): enables, IEA; ISS; ISO
- Acat3 (acetyl-Coenzyme A acetyltransferase 3): enables, IEA
- Acot9 (acyl-CoA thioesterase 9): enables, IDA PMID:10383425
- Acot8 (acyl-CoA thioesterase 8): enables, EXP PMID:11673457; IEA; ISO
